# Lgr5+ cell, Lung

Organism: Mus musculus
Source: CellMarker 2.0
Tissue: Lung
Condition: normal

Marker genes (5):
- Itgam (integrin alpha M): single-cell sequencing (PMID 28886383)
- Lgr5 (leucine rich repeat containing G protein coupled receptor 5): single-cell sequencing (PMID 28886383)
- Ly76 (lymphocyte antigen 76): single-cell sequencing (PMID 28886383)
- Pecam1 (platelet/endothelial cell adhesion molecule 1): single-cell sequencing (PMID 28886383)
- Ptprc (protein tyrosine phosphatase receptor type C): single-cell sequencing (PMID 28886383)

Cell Ontology: CL:0008019
Papers: Anatomically and Functionally Distinct Lung Mesenchymal Populations Marked by Lgr5 and Lgr6. Cell 2017 (PMID 28886383)
